# Sensing of DNA Double Strand Breaks

Organism: Homo sapiens
Source: miEAA, miRPathDB Reactome mature

microRNAs (3):
- hsa-miR-100-5p
- hsa-miR-485-3p
- hsa-miR-539-3p
